Somatostatin receptors (SSTR)
Homo sapiens, HGNC gene groups

Identifier: HGNC group 257
Parent terms: subgroup of Peptide receptors

Members (5):
- SSTR1 (somatostatin receptor 1)
- SSTR2 (somatostatin receptor 2)
- SSTR3 (somatostatin receptor 3)
- SSTR4 (somatostatin receptor 4)
- SSTR5 (somatostatin receptor 5)
